Top 500 downregulated genes in mouse heart with SARS-CoV-2 infection from GEO GSE162113
Mus musculus, Enrichr library COVID-19 Related Gene Sets 2021

Study: GSE162113
Set type: gene sets from coronavirus studies: infection signatures, host interactors and screen hits
Resource: https://maayanlab.cloud/covid19/

Genes (438):
Scaf1, Gpat4, Grb14, Opa3, Dcdc2b, Slc60a1, Spon2, Sec14l1, Lyrm9, Abat, Dact3, Mmp15, Arhgap35, Perm1, Ddx17, Snrnp35, Slc12a5, Mapk8ip3, Tbc1d16, Clock, Smg5, Wdr1, Rims4, Ptpn23, Fam220a,
Myl4, Polq, Mogs, Slc5a3, Nt5m, Banp, Slc7a1, Ccdc69, Rdh5, Adamts4, Kif6, Zc3h18, Pdlim7, Rnf125, Fbxw7, Gls2, Mtus2, Srf, Colq, Camk2b, Alas1, Yap1, Gpaa1, Lrrc3b, Klhl30,
Syvn1, Inpp5j, Timm13, Zbtb48, Stip1, Rps13, Tuba8, Igsf1, Siah2, Atxn1, Npas2, Serpinh1, Gdpd5, Shb, Klhl18, Atp6v0a1, Ano4, Prr12, Anapc16, Aoc3, Mgat3, Gtf2h4, Abr, Igfals, Hspa8,
Sphk2, Nudt4, Ppp1r16b, Kcnk3, Smg9, Inpp5e, Atp2b2, Mad2l1bp, Bhmt2, Dcun1d2, Kpna6, Leo1, Ptpn9, Ppp2r5a, Hs6st1, Tmc7, Xirp1, Hyou1, Slc22a3, Eif4ebp2, Hspbp1, Pwwp2b, Gtf2ird1, Unc119b, Pygo1,
Myadml2, Pgam1, Cdk10, Ehbp1l1, Nubp1, Larp1, Usp10, Clasp1, Dusp1, Rps21, Ppp1r3c, Nsmf, Tuba4a, Rfxap, Nuak1, Rcan1, Pacsin2, Dusp4, Atp6v0a2, Rgl3, Col13a1, Prkd2, Mprip, Npdc1, Ppp4r1,
Zhx3, Raver2, Pknox2, Camkk1, Abra, Dvl3, Nr2f6, Cnn2, Tor1b, Ctxn1, Ssna1, Tmem204, Timm22, Maz, Prlr, Mpp3, Dnaja1, Thap2, Srebf2, Mrpl12, Tmcc2, Btg2, Rtn4r, Dnajb1, Tnfrsf25,
Mboat1, Tubb4b, Col4a2, Mavs, Irf2bp2, Bag3, Ubtd1, Ednra, Kdm5c, Slc38a2, Ccnd2, Msl1, Pcdh12, Grip2, Znrf1, Sh3gl2, Frmd5, Sulf2, Syne1, Prob1, Cerk, Rhoj, Cln8, Arhgef15, Bbc3,
Adcy5, Hsf1, Pde2a, Sh3pxd2a, Foxk2, Lsmem2, Miga2, Tmem178b, Slc6a8, Sobp, Reep1, Irs1, Tmprss13, Kdm2a, Dnajb5, Lrrfip1, Gal3st3, Wdr83os, Chtf8, Egln3, Ndnf, Amph, Mcm2, Dffa, Atp1a1,
Actb, Cacna2d2, Fam78b, Safb2, Dip2c, Ppara, Klf4, Tmem53, Hcn4, Tspan18, Pmepa1, Cuzd1, Flnc, Hspa12a, Tle2, Mn1, Tmem141, Ank1, Extl3, Man1a2, Gprasp1, Nav2, Ntn1, Muc4, Trpm3,
Fbxl22, Hps4, Atg16l2, Cdkn1a, Cdh23, Ptpa, Zbtb40, Mzb1, Slco3a1, Slc27a4, Galm, Eepd1, Tmem94, Zmiz2, Abtb2, Tpm2, Arhgef10l, Adat3, Nup62, Stk24, Dusp3, Tspan9, Pin1, Errfi1, Strip1,
Prrc2a, Pde3a, Bri3bp, Trabd, Itga6, Slc12a7, Nr0b2, Slc8a1, Traf2, Prrt1, Tuba1a, Ap1b1, Fat1, Robo2, Plxnd1, Prr33, Atf3, Clmp, Slc41a3, Rab4a, Aadat, Jag2, Edem1, Cyp2u1, Pnkd,
Dchs1, Josd1, Lgi2, Atxn2, Map6, Cdip1, Emc10, Lzic, Rmdn2, Creld2, Mark2, Nfya, Asb2, Tsc22d4, Arhgap39, Snx15, Zc3h8, Macf1, Ddx55, Rbm10, Bcl6, Klhdc8a, S100a16, Ddi2, Mtfp1,
Rxra, Vegfa, Eln, Dcakd, Prdm2, Rab11fip3, Col4a1, Bpnt1, Gng5, Mrps17, Tmem74b, Ebpl, Actg1, Mlec, Tmx2, Adgra3, Fgfr3, Cited4, Pde4a, Tubb2a, Myl6, Adgrl1, Spsb3, Itgb6, Tiam2,
Tada3, Tfrc, Adra1b, Col5a3, Kcng2, Szrd1, Dnajc11, Pdgfc, Pprc1, Ror1, Adamts15, Smim11, Rasgrp2, Ccnd3, Tmem256, Dyrk2, P4ha2, Arhgef19, Slc35f6, Thra, Crocc, Mapkap1, Sart3, Irgq, Sorbs3,
Rasip1, Rtp3, Hand2, Ccdc117, Mdp1, Nacc1, Dnase1l2, Efhd1, Bcs1l, Mus81, Calm3, Hspa1a, Ninl, Amigo1, Zkscan3, Map3k4, Tatdn2, Grk5, Tmem25, Nacc2, Prodh2, Nectin1, Ldb2, Tmed9, Lingo3,
Tesk1, Dusp8, Nfil3, Fgf11, Notch1, Ttc28, Actn4, Jun, Cabp1, Rap1gap2, Kbtbd12, Scube2, Relt, Plxna1, Urgcp, Fam124b, Parvb, Kcnq1, Kcnj15, Rps6ka2, Itga10, Nbeal2, Amotl1, Gtf2e1, Olfml2b,
Dgcr6, Atf4, Manf, Phc2, Lrp2bp, Dnlz, Kmt2d, Plec, Vstm4, Xbp1, P4ha1, Slc37a2, Mrm1, Ubiad1, Tmie, Fgd5, Epha4, Slc15a2, Rel, Hspb3, Samd4b, Bmal1, Taf4b, Ice1, Gale,
Stk40, Fam168b, Pnpla3, Cluh, Ell2, Osbpl6, B3galnt2, Paqr4, Micall1, Pnck, Rab6b, Vwa1, Gsg1l
